beta-N-acetylgalactosaminidase activity
Caenorhabditis elegans, Gene Ontology annotations

Catalysis of the hydrolysis of terminal non-reducing N-acetyl-D-galactosamine residues in N-acetyl-beta-D-galactosaminides.

Identifier: GO:0032428
Parent terms: is a beta-N-acetylhexosaminidase activity
Aspect: molecular function
Evidence codes: IDA direct assay

Genes annotated directly (3):
- hex-3 (beta-N-acetylhexosaminidase): enables, IDA PMID:25488985
- hex-2 (beta-N-acetylhexosaminidase): enables, IDA PMID:25488985
- hex-4 (beta-N-acetylhexosaminidase): enables, IDA PMID:25488985
